Organism: Homo sapiens
Source: RegNetwork

Targets (240):
GPR132, SORL1, GPR183, SPN, USP20, MAD1L1, IL1RN, CYP1B1, GATA3, EBI3, HVCN1, IGFL3, ADTRP, DSG3, HPN, LGALS7B, MYEOV, FGFR3, LAMA3, SBSN, SRCAP, LGALS7, HLA-DMA, HYCC1, APP,
IRAG2, ALB, MYL2, CALCR, SERPINB7, FXYD3, ZNF365, RIPOR3, ITGAX, PLCG2, MMRN2, CD79B, RUNX3, FERMT1, KRT13, FCER2, CXCL16, KRT31, IRF2, TFPI2, LRG1, ITGB4, DSG1, LIPG, IRF4,
P2RY11, DLK2, CRYZL1, KPNB1, IFI27, PSMB9, EVL, DPEP1, KLK7, TNRC6B, MS4A1, MYO1B, DSC1, GRHL3, IGFL1, PERP, WDR54, ST14, APLP2, SLC2A5, JUP, DARS1, CIITA, CD22, KRT14,
HLA-DPA1, TNFRSF17, TANC2, NKG7, SERPINB2, HMSD, FABP3, KLK11, FXYD1, TFF1, LSR, CLNK, G6PC1, KRT16, GFI1, HLA-DQB1, DMRT2, PRNP, CALML3, CNFN, DLK1, HSH2D, FMN1, EZH2, EIF4A2,
EPS15L1, KRT17, ERBB3, HLA-DPB1, ZCCHC7, PRODH2, ETFB, SERPINB13, P2RY8, HAMP, SLC39A5, ALDH4A1, AFP, HCST, SLC16A14, POU2F2, WWOX, SDR42E1, CAPS, TSPAN14, SERPINB10, RUBCNL, VIM, HLA-DQA1, SERPINB5,
UPK1B, GLTPD2, MYH14, NOTUM, KLK9, CASP14, FUT3, ITIH2, PYGL, SULT1A4, SLC35D4, P2RY10, NEK6, NAPSA, TLR7, LYPD5, CEACAM6, TNS4, CD37, DMKN, ADIRF, KLK10, STARD13, KRT15, NIBAN3,
SPIB, PROM2, GSDMA, EDN1, ZBTB32, OFD1, FANCA, CORO1A, CHD6, CEACAM1, ICAM3, PALLD, CD79A, CALML5, CYB561A3, FAHD2B, MLPH, CDKL1, GPR55, KLF1, AFTPH, KRT19, CAPG, CEACAM21, HLA-DRB1,
IL4I1, CYB561, DENND1C, LAMC2, RPL7, THY1, HLA-DQA2, SULT2A1, HLA-DRA, BCAS1, NUCLEOLIN, ITGAL, ST6GALNAC2, CLEC17A, HLA-DMB, DSC2, GPR87, C16orf54, AOC3, ELOVL2, TMEM119, TEX15, BRCA1, KLC3, NPIPA1,
CRYBG1, SP140, RSPH1, XG, SERPINB3, KLK5, CEACAM5, RASAL3, KLK8, C1orf116, GSC, P2RY2, CLTC, IL23R, CCNK, ZC3H7A, IQCE, LY86, KLK6, LINC01588, KDM5B, GNA15, OPTN, CD7, DEGS2,
GPR18, ST3GAL1, ASPSCR1, IGFLR1, CD70, UBAC1, ETV4, KRTDAP, TM4SF5, RDX, LRPPRC, PSTPIP1, AMZ1, LCP1, IL12RB1

Regulator: CHD2 (chromodomain helicase DNA binding protein 2)
